Organism: Mus musculus
Source: miEAA, NPInter precursor

microRNAs (3):
- mmu-mir-125b-1
- mmu-mir-125a
- mmu-mir-145a

microRNA set: NONMMUG022690
